Gene list: JRKL human tf ARCHS4 coexpression
Species: Homo sapiens
Database: Enrichr library ARCHS4 TFs Coexp
Set type: genes whose expression correlates most with the named gene across public RNA-seq samples
Resource: http://amp.pharm.mssm.edu/archs4

Genes (299):
RP11-566K19.5, OR5E1P, PCSK4, MORC1, GOLGA8F, GOLGA6L7, LRRC74A, TPD52L3, RP13-254B10.1, NCOR1P1, FDPSP8, C16orf82, ACKR5, SMCP, GOLGA6L10, SPATA31F2P, TEX55, GARIN1B, MISFA, ACTL7B, FAM186A, GOLGA6B, GARIN3, TRMT5, C22orf46P,
PRAMEF14, AC000367.1, LELP1, RP11-244K5.6, GIGYF2, RP5-860F19.8, CPAP, SLFNL1, SMKR1, FBXO39, RP11-266L9.3, UBE2U, NPIPB6, OR7E104P, TOP2B, CCDC196, CAPZA3, IGHV5-78, RP11-1379J22.7, RNASE11, SPEM1, MS4A6E, NUPR2, TMEM191C, RP11-613H2.1,
C10orf90, ANKRD30BP3, TMCO2, DUSP21, HSFY1P1, GOLGA6L5P, FAM217A, CALR3, SPATA31D5P, SSX6P, C3orf22, TBC1D28, GTSF1L, GOLGA8O, SPZ1, SPANXN1, U51561.1, ATXN3L, AXDND1, GOLGA6L2, SPATA3, TBC1D3G, TEX44, SUMO1P1, SPATA31A3,
RP11-339B21.8, SPATA31C1, ANTXRL, NSUN4, DBIL5P, H1-9P, CST13P, CCDC188, HLA-F, TRIM17, OR7E101P, SMYD2, OR11H7, SPATA31D4, SPEM2, AKAP4, RP11-384K6.6, UBQLN3, GARIN5B, LMNTD2, SPATA31H1, HOMER2P2, GARIN4, RP11-402G3.5, RNF148,
C10orf62, ACSBG2, PGK2, CCDC63, RP11-249L12.1, TP53TG5, KIF2B, MS4A14, SPATA31D1, RP11-486O13.5, SPATA31A1, CCDC91, RP11-294C11.11, DACT1, HSFY1, LRTM3, AL356053.1, FAM153A, SPANXN2, EVX1, FAM187B, FUNDC2P2, SPPL2C, IQCF4P, TXNDC2,
TMEM31, TBC1D26, COX8C, LRRC37A6P, RP11-457D20.2, CTC-479C5.6, RP11-527L4.9, AL121578.7, ANKRD53, TMCO5B, CTA-246H3.8, UBL4B, FSCB, GOLGA6D, C2orf78, TBC1D3F, DNAJB7, PPP1R2C, MROH5, OR11K1P, SPATC1, H1-7, CCDC185, CABS1, CTAGE1,
RP11-160C18.2, SPANXC, GSAP, RAD21L1, GTF2IP20, LOXHD1, ADAM6, TCP11, C16orf78, SPANXN4, AC130709.1, CIMAP1D, TEX26, HOMER2P1, TEX56P, CLEC20A, SPATA12, RP11-114H24.2, RP11-397E7.4, AKNAD1, TBATA, CXorf51B, PRNT, OR2H1, RGPD3,
PRM1, ACTRT2, TEX38, GOLGA2P6, SPATA31E1, BOD1L2, PRSS58, TBC1D3P1, KRT18P40, TP53INP1, GOLGA8UP, GTF2IP12, FAM153B, TNP2, PGAM1P7, ZFC3H1, SPAM1, OR7E156P, EQTN, GOLGA6C, SPACA4, POLR1HASP, AC110299.5, GOLGA8G, MARCHF10,
RP11-727F15.14, TAS2R1, CTD-2008P7.6, GOLGA6L1, CBY2, EVX2, CCDC179, SETP21, RP11-404K5.2, TSSK1B, PRR30, RP11-360D2.1, RNF7P1, SPATA31A5, AC018638.1, CTC-441N14.4, TEKT5, FDPSP7, DNAJB8, SPMIP4, TSKS, CCDC54, RP11-526D8.7, RP11-578F21.4, TRIM42,
ZP3RP, GARIN2, CRISP2, TSPAN16, BPIFA3, CYLC1, DRICH1, RP11-798K23.3, TTLL8, GOLGA2P9, TPPP2, PLCZ1, TBC1D3B, ACTL7A, RGS22, ZDHHC19, RPL17P43, PRSS37, ELOA2, FNDC8, HSPA1L, ZNF671, SPATA31D3, C10orf120, SPATA31C2,
SPATA32, SPANXN5, C20orf173, TMCO5A, GOLGA6A, ERICH2, ARRDC5, RP11-129B9.2, VN1R32P, RP11-98J23.1, SPANXD, MTIF2, FAM209B, TSSK6, RNF151, RNF133, RP11-483E23.2, TBC1D3, HSFY2, C20orf141, TSSK2, GARIN6, C21orf140, RP11-91K8.4, SPATA31F1,
RP11-104H15.12, GAS2L1P2, GOLGA8T, RP11-403F21.4, ST6GALNAC2, SH3GL3, PRM2, SRRM5, SEPTIN4, RP11-726G1.1, TSSK3, HMGB4, UBQLNL, AC109829.1, TNP1, SOX30, LRRIQ4, AC004987.9, TRIM49, ODF1, CTB-134H23.2, RP11-24M17.5, SPMAP1, FAM209A
